Organism: Rattus norvegicus (genes given as human orthologs)
Source: Harmonizome dataset MoTrPAC Rat Endurance Exercise Training
Set type: tissue sample
Association: gene-tissue sample association by differential expression of gene across tissue samples
Measurement: gene expression by RNA-seq

High expression (6):
- PAQR4 (progestin and adipoQ receptor family member 4)
- LIPE (lipase E, hormone sensitive type)
- LGI3 (leucine rich repeat LGI family member 3)
- HERPUD1 (homocysteine inducible ER protein with ubiquitin like domain 1)
- FZD4 (frizzled class receptor 4)
- CKMT2 (creatine kinase, mitochondrial 2)

Low expression (4):
- TEAD4 (TEA domain transcription factor 4)
- UHMK1 (U2AF homology motif kinase 1)
- TNFRSF12A (TNF receptor superfamily member 12A)
- GSTM2 (glutathione S-transferase mu 2)

Gene set: t56-vastus-lateralis_female_1w
rat tissue sample identified by [tissue]_[sex]_[age in weeks] (Molecular Transducers of Physical Activity Consortium)
